Organism: Homo sapiens
Source: Harmonizome dataset DisGeNET Gene-Disease Associations
Set type: disease
Association: gene-disease associations curated from genetic association studies
Measurement: genetic association by data aggregation from genome-wide association and other genetic association studies

Genes (146):
- ACACA (acetyl-CoA carboxylase alpha)
- ACADS (acyl-CoA dehydrogenase short chain)
- ACE (angiotensin I converting enzyme)
- ACLY (ATP citrate lyase)
- ADAMTS8 (ADAM metallopeptidase with thrombospondin type 1 motif 8)
- ADIPOQ (adiponectin, C1Q and collagen domain containing)
- ADRA2C (adrenoceptor alpha 2C)
- ADRB1 (adrenoceptor beta 1)
- ADRB3 (adrenoceptor beta 3)
- AGT (angiotensinogen)
- AGTR1 (angiotensin II receptor type 1)
- ALB (albumin)
- APCS (amyloid P component, serum)
- APOC1 (apolipoprotein C1)
- ATM (ATM serine/threonine kinase)
- ATP1A3 (ATPase Na+/K+ transporting subunit alpha 3)
- ATP2A1 (ATPase sarcoplasmic/endoplasmic reticulum Ca2+ transporting 1)
- ATP2A2 (ATPase sarcoplasmic/endoplasmic reticulum Ca2+ transporting 2)
- ATRX (ATRX chromatin remodeler)
- AVP (arginine vasopressin)
- AVPR2 (arginine vasopressin receptor 2)
- BAMBI (BMP and activin membrane bound inhibitor)
- BMPR2 (bone morphogenetic protein receptor type 2)
- CAT (catalase)
- CCL2 (C-C motif chemokine ligand 2)
- CCN2 (cellular communication network factor 2)
- CCR3 (C-C motif chemokine receptor 3)
- CCR8 (C-C motif chemokine receptor 8)
- CFD (complement factor D)
- CIDEA (cell death inducing DFFA like effector a)
- CRP (C-reactive protein)
- CS (citrate synthase)
- CSF2 (colony stimulating factor 2)
- CSF3 (colony stimulating factor 3)
- CTF1 (cardiotrophin 1)
- CXCL2 (C-X-C motif chemokine ligand 2)
- CXCL8 (C-X-C motif chemokine ligand 8)
- CXCR4 (C-X-C motif chemokine receptor 4)
- CYBB (cytochrome b-245 beta chain)
- DAXX (death domain associated protein)
- DDAH1 (dimethylarginine dimethylaminohydrolase 1)
- DSTN (destrin, actin depolymerizing factor)
- EDN1 (endothelin 1)
- EDNRA (endothelin receptor type A)
- EDNRB (endothelin receptor type B)
- ELOVL6 (ELOVL fatty acid elongase 6)
- EPAS1 (endothelial PAS domain protein 1)
- EPHX2 (epoxide hydrolase 2)
- FASN (fatty acid synthase)
- FBLN5 (fibulin 5)
- FIP1L1 (factor interacting with PAPOLA and CPSF1)
- GATM (glycine amidinotransferase)
- GCG (glucagon)
- GDF15 (growth differentiation factor 15)
- GHRL (ghrelin and obestatin prepropeptide)
- GPX4 (glutathione peroxidase 4)
- GRK2 (G protein-coupled receptor kinase 2)
- GSK3B (glycogen synthase kinase 3 beta)
- HAND2 (heart and neural crest derivatives expressed 2)
- HDAC9 (histone deacetylase 9)
- HIF1A (hypoxia inducible factor 1 subunit alpha)
- HMOX1 (heme oxygenase 1)
- HSPB1 (heat shock protein family B (small) member 1)
- HTR2B (5-hydroxytryptamine receptor 2B)
- IFNG (interferon gamma)
- IGF1 (insulin like growth factor 1)
- IGF1R (insulin like growth factor 1 receptor)
- IL1B (interleukin 1 beta)
- IL6 (interleukin 6)
- INS (insulin)
- ITGB1 (integrin subunit beta 1)
- KAT8 (lysine acetyltransferase 8)
- LRPAP1 (LDL receptor related protein associated protein 1)
- MAP2K7 (mitogen-activated protein kinase kinase 7)
- MAP4 (microtubule associated protein 4)
- MCAT (malonyl-CoA-acyl carrier protein transacylase)
- MCPH1 (microcephalin 1)
- MME (membrane metalloendopeptidase)
- MMP2 (matrix metallopeptidase 2)
- MSTN (myostatin)
- MYH7 (myosin heavy chain 7)
- NFE2L2 (NFE2 like bZIP transcription factor 2)
- NOS2 (nitric oxide synthase 2)
- NOS3 (nitric oxide synthase 3)
- NOX1 (NADPH oxidase 1)
- NOX4 (NADPH oxidase 4)
- NPPA (natriuretic peptide A)
- NPPB (natriuretic peptide B)
- NPR1 (natriuretic peptide receptor 1)
- NR3C2 (nuclear receptor subfamily 3 group C member 2)
- NRG1 (neuregulin 1)
- NRIP1 (nuclear receptor interacting protein 1)
- OLR1 (oxidized low density lipoprotein receptor 1)
- PAH (phenylalanine hydroxylase)
- PCK1 (phosphoenolpyruvate carboxykinase 1)
- PDGFRA (platelet derived growth factor receptor alpha)
- PDPK1 (3-phosphoinositide dependent protein kinase 1)
- PEBP1 (phosphatidylethanolamine binding protein 1)
- PIK3CG (phosphatidylinositol-4,5-bisphosphate 3-kinase catalytic subunit gamma)
- PLAT (plasminogen activator, tissue type)
- POMC (proopiomelanocortin)
- PON1 (paraoxonase 1)
- POSTN (periostin)
- PPARG (peroxisome proliferator activated receptor gamma)
- PPARGC1A (PPARG coactivator 1 alpha)
- PPP1R1A (protein phosphatase 1 regulatory inhibitor subunit 1A)
- PRKAR2B (protein kinase cAMP-dependent type II regulatory subunit beta)
- PRL (prolactin)
- PTGS1 (prostaglandin-endoperoxide synthase 1)
- PTGS2 (prostaglandin-endoperoxide synthase 2)
- PTH (parathyroid hormone)
- RAC1 (Rac family small GTPase 1)
- RBP4 (retinol binding protein 4)
- REN (renin)
- RETN (resistin)
- ROCK2 (Rho associated coiled-coil containing protein kinase 2)
- RREB1 (ras responsive element binding protein 1)
- SCD (stearoyl-CoA desaturase)
- SDHD (succinate dehydrogenase complex subunit D)
- SELENON (selenoprotein N)
- SERPINE1 (serpin family E member 1)
- SIRT1 (sirtuin 1)
- SLC16A1 (solute carrier family 16 member 1)
- SLC33A1 (solute carrier family 33 member 1)
- SLC9A1 (solute carrier family 9 member A1)
- SOD1 (superoxide dismutase 1)
- SOD2 (superoxide dismutase 2)
- SOD3 (superoxide dismutase 3)
- SOX4 (SRY-box transcription factor 4)
- TBX20 (T-box transcription factor 20)
- TLR2 (toll like receptor 2)
- TNF (tumor necrosis factor)
- TNFRSF1A (TNF receptor superfamily member 1A)
- TNNT2 (troponin T2, cardiac type)
- TP53 (tumor protein p53)
- TTN (titin)
- TTR (transthyretin)
- TUBB (tubulin beta class I)
- UBE2Z (ubiquitin conjugating enzyme E2 Z)
- UCN2 (urocortin 2)
- UCP1 (uncoupling protein 1)
- USE1 (unconventional SNARE in the ER 1)
- VEGFA (vascular endothelial growth factor A)
- VWF (von Willebrand factor)
- WIPI1 (WD repeat domain, phosphoinositide interacting 1)
- XDH (xanthine dehydrogenase)

Gene set: Heart Failure, Right-Sided
Link: https://www.disgenet.org/browser/0/1/0/C0235527
